Transcription factor: SP110 (SP110 nuclear body protein)
Species: Homo sapiens
Database: ChEA3 tissue library, brain
Content: genes co-expressed with the factor in samples of this tissue

Co-expressed genes (300):
IGHV3-38, RP4-659I19.1, RP11-713P14.1, KLK15, CTSE, RP4-539M6.18, C2orf69P1, TRIM25, OPTC, IGHEP2, NT5DC4, MOCS1P1, MARCKSL1P2, DTX3L, EBLN2, APOL6, RSAD2, IFIT3, IFIT2, CIART, RPL23AP10, BP-2168N6.1, PTGIR, MTHFD2P1, TRIM22,
SAMD9L, NBPF14, IFIT1, GGT6, SAMD9, IKZF3, FOXP1, PARP14, SP100, GALR1, IFIH1, POU2F3, IFI44L, FHDC1, MIXL1, KLRK1, RP11-307A17.2, OAS3, TNFRSF9, OASL, MX2, OAS1, ACSM3, SHISAL2A, KCNK6,
CTD-2062F14.2, OAS2, EEF1A1P6, SIGLEC28P, ZC3HAV1, TRIM72, KIR3DX1, ICAM4, RIGI, MX1, ERAP2, SLC22A25, SLC44A3-AS1, ANTXRL, SLC25A45, NCKAP1L, DDX60L, SCIN, RP11-316K19.3, TRIM38, RP11-568K15.1, TCF23, HERC5, RP11-229P13.2, FBXO48,
F2RL3, STRN3, GBP1, KCNE4, EMP2, SYNE3, ZNF835, GRAMD4P3, ZNF333, SAG, KLRD1, WHAMM, PGBD4, CTCFL, RP11-515E23.1, AC156455.2, ZNF665, AICDA, PKD1L2, SPATA4, MR1, CIROZ, CHST5, OPRD1, CXCL10,
NCMAP, SPN, NECTIN4, CPM, PDE6A, PLAAT2, TRA2A, MCOLN3, RP5-1000K24.2, GBP3, LDHAL6CP, RP11-170N16.2, RO60, EPSTI1, LGSN, ADGRE2, BCL10, CELA3B, PRDX2P2, FFAR2, UGT2A1, C16orf54, SLC35A3, FYB2, RP11-749H20.3,
SRGAP1, FSHR, PARP15, IRF1, C2, RP11-154D6.2, RPL21P28, SCRG1, EEF1A1P14, XAF1, SIGLEC10, CRISPLD2, ITGAX, RP11-613M5.2, EMX2, GBP4, RP11-153M7.3, SEC22B, PAN3, PTPN7, SLC14A2, AKR1B15, ANAPC15, MLANA, TRIM56,
KCNA7, TMEM154, SEC14L6, CFAP107, HTN1, SACK1F, RP1-76C18.1, USHBP1, AP002962.1, GTF2IP7, EEF1A1P13, FXNP2, TCL1A, LECT2, TNFAIP8, IQANK1, PARP12, HELB, LSM12, NLRC5, RHD, RP11-286N22.8, LRRC74B, TSPAN10, TMEM105,
PAQR9, HCAR1, RP11-673C5.1, ZNF557, FAM76A, GPR65, NUGGC, POTEC, TMPRSS11B, AMD1P4, SLFN12L, RP11-628J14.1, CASP14, ZC3H11D, IFI44, IYD, PRRG4, KCP, AL365202.1, RP11-10O17.1, PARP9, SLC15A1, IFI16, ACSM2A, NXNL2,
TLK1, MCOLN2, LPIN3, APOOL, ARR3, ATP10B, CA5A, PDK1, SYDE2, ZNF76, C6orf132, PTGR3, GSTO2, LYL1, MYH13, TCAF2, ZNFX1, WDR93, ZNF969P, CD3G, TOR1AIP2, TAP1, SLC5A1, UBTFL11, RNF125,
RP11-343H5.4, ALPK1, TMEM68, LILRB4, RNF213, SLC9A4, CCDC159, DENND2C, TOGARAM2, RP11-449H3.2, CPED1, ACSM2B, RP11-23J9.7, NMNAT1, GUSBP2, CLN3, SIGLEC11, CNKSR3, ATP8B3, BCDIN3D, MTCYBP18, CLLU1, MYOM3, REXO1L1P, EFCAB3,
WWTR1, ANP32E, LPAR6, OR6A2, PABPC1P11, RPS3AP5, C4orf36, ZNF66, CYSLTR1, KLHL33, RP11-113D6.10, ADRB3, SNRPCP19, CA5B, CTD-2006C1.10, NBPF10, IL12RB1, GSDMA, XPO6P1, GFI1B, CNOT2, HMGN1P3, TMEM236, NMI, ZNF286B,
CATSPERB, GALNT6, FCN1, FFAR4, STMND1, CDH17, NIBAN1, PPP6R3, EEF1A1P9, CFAP58, CASP10, C5AR2, CFAP69, RP11-244E17.1, DUXAP9, ADH4, KCNE1, SYT15, AC008565.1, C3orf70, FRG1HP, RAP2C, RREB1, CA6, XKR5
